Set: Immature Neurons
Species: Homo sapiens
Database: Enrichr library PanglaoDB Augmented 2021
Set type: marker genes of a cell type
Resource: https://panglaodb.se/

Genes (136):
- ABI2 (abl interactor 2)
- ACTL6B (actin like 6B)
- ADCYAP1R1 (ADCYAP receptor type I)
- ADGRA1 (adhesion G protein-coupled receptor A1)
- ADGRB3 (adhesion G protein-coupled receptor B3)
- ADGRL3 (adhesion G protein-coupled receptor L3)
- AMER2 (APC membrane recruitment protein 2)
- ANK2 (ankyrin 2)
- ASCL1 (achaete-scute family bHLH transcription factor 1)
- ASTN1 (astrotactin 1)
- ATP1B2 (ATPase Na+/K+ transporting subunit beta 2)
- ATP2B3 (ATPase plasma membrane Ca2+ transporting 3)
- ATRNL1 (attractin like 1)
- BCL2 (BCL2 apoptosis regulator)
- BSN (bassoon presynaptic cytomatrix protein)
- CACNA1B (calcium voltage-gated channel subunit alpha1 B)
- CADM2 (cell adhesion molecule 2)
- CAMKV (CaM kinase like vesicle associated)
- CCDC177 (coiled-coil domain containing 177)
- CELF3 (CUGBP Elav-like family member 3)
- CELF4 (CUGBP Elav-like family member 4)
- CELF5 (CUGBP Elav-like family member 5)
- CLASP2 (cytoplasmic linker associated protein 2)
- CLVS2 (clavesin 2)
- CNTN2 (contactin 2)
- CREB1 (cAMP responsive element binding protein 1)
- CSRNP3 (cysteine and serine rich nuclear protein 3)
- CTNNA2 (catenin alpha 2)
- CTNND2 (catenin delta 2)
- CUL5 (cullin 5)
- CUX2 (cut like homeobox 2)
- DCLK1 (doublecortin like kinase 1)
- DPYSL5 (dihydropyrimidinase like 5)
- EFR3B (EFR3 homolog B)
- ELAVL3 (ELAV like RNA binding protein 3)
- ELAVL4 (ELAV like RNA binding protein 4)
- EPHA3 (EPH receptor A3)
- EPHA7 (EPH receptor A7)
- ERC2 (ELKS/RAB6-interacting/CAST family member 2)
- FAT3 (FAT atypical cadherin 3)
- FEZF2 (FEZ family zinc finger 2)
- FOXD2 (forkhead box D2)
- FUT9 (fucosyltransferase 9)
- GAD2 (glutamate decarboxylase 2)
- GAP43 (growth associated protein 43)
- GDAP1L1 (ganglioside induced differentiation associated protein 1 like 1)
- GPM6B (glycoprotein M6B)
- GRIA2 (glutamate ionotropic receptor AMPA type subunit 2)
- GRIA4 (glutamate ionotropic receptor AMPA type subunit 4)
- GRIK3 (glutamate ionotropic receptor kainate type subunit 3)
- GRM3 (glutamate metabotropic receptor 3)
- HIVEP2 (HIVEP zinc finger 2)
- ICAM5 (intercellular adhesion molecule 5)
- KCNC1 (potassium voltage-gated channel subfamily C member 1)
- KCNJ9 (potassium inwardly rectifying channel subfamily J member 9)
- KCNQ2 (potassium voltage-gated channel subfamily Q member 2)
- KIF1A (kinesin family member 1A)
- KIF1B (kinesin family member 1B)
- KIF5A (kinesin family member 5A)
- LHX6 (LIM homeobox 6)
- LRRC4C (leucine rich repeat containing 4C)
- LRRTM3 (leucine rich repeat transmembrane neuronal 3)
- LSAMP (limbic system associated membrane protein)
- MAPK4 (mitogen-activated protein kinase 4)
- MMD2 (monocyte to macrophage differentiation associated 2)
- NCAN (neurocan)
- NDRG4 (NDRG family member 4)
- NES (nestin)
- NEUROD1 (neuronal differentiation 1)
- NEUROG2 (neurogenin 2)
- NF1 (neurofibromin 1)
- NOL4 (nucleolar protein 4)
- NOTCH1 (notch receptor 1)
- NOTCH3 (notch receptor 3)
- NOVA1 (NOVA alternative splicing regulator 1)
- NOVA2 (NOVA alternative splicing regulator 2)
- NPAS3 (neuronal PAS domain protein 3)
- NRXN1 (neurexin 1)
- NTRK1 (neurotrophic receptor tyrosine kinase 1)
- NTRK3 (neurotrophic receptor tyrosine kinase 3)
- NXPH1 (neurexophilin 1)
- OLFM3 (olfactomedin 3)
- OPCML (opioid binding protein/cell adhesion molecule like)
- PAK3 (p21 (RAC1) activated kinase 3)
- PAK5 (p21 (RAC1) activated kinase 5)
- PAX6 (paired box 6)
- PCDH8 (protocadherin 8)
- PCLO (piccolo presynaptic cytomatrix protein)
- PHYHIPL (phytanoyl-CoA 2-hydroxylase interacting protein like)
- POMC (proopiomelanocortin)
- POU3F2 (POU class 3 homeobox 2)
- PPFIA2 (PPFI scaffold protein A2)
- PROX1 (prospero homeobox 1)
- PTPN5 (protein tyrosine phosphatase non-receptor type 5)
- PURG (purine rich element binding protein G)
- RAB3C (RAB3C, member RAS oncogene family)
- RAX (retina and anterior neural fold homeobox)
- RBFOX1 (RNA binding fox-1 homolog 1)
- RBFOX3 (RNA binding fox-1 homolog 3)
- RGS8 (regulator of G protein signaling 8)
- RND2 (Rho family GTPase 2)
- ROBO1 (roundabout guidance receptor 1)
- ROBO2 (roundabout guidance receptor 2)
- SCN3B (sodium voltage-gated channel beta subunit 3)
- SCRT1 (scratch family transcriptional repressor 1)
- SLC12A5 (solute carrier family 12 member 5)
- SLC17A6 (solute carrier family 17 member 6)
- SLC1A1 (solute carrier family 1 member 1)
- SLC35F1 (solute carrier family 35 member F1)
- SLC6A5 (solute carrier family 6 member 5)
- SLC8A2 (solute carrier family 8 member A2)
- SLITRK1 (SLIT and NTRK like family member 1)
- SLITRK3 (SLIT and NTRK like family member 3)
- SNAP25 (synaptosome associated protein 25)
- SNAP91 (synaptosome associated protein 91)
- SOX5 (SRY-box transcription factor 5)
- SRRM4 (serine/arginine repetitive matrix 4)
- SSTR2 (somatostatin receptor 2)
- ST8SIA3 (ST8 alpha-N-acetyl-neuraminide alpha-2,8-sialyltransferase 3)
- STIM2 (stromal interaction molecule 2)
- STMN2 (stathmin 2)
- STMN4 (stathmin 4)
- SULT4A1 (sulfotransferase family 4A member 1)
- SYN1 (synapsin I)
- SYNPR (synaptoporin)
- SYT4 (synaptotagmin 4)
- TBR1 (T-box brain transcription factor 1)
- TMEM151B (transmembrane protein 151B)
- TMEM179 (transmembrane protein 179)
- TTBK1 (tau tubulin kinase 1)
- UNC13A (unc-13 homolog A)
- UNC79 (unc-79 subunit of NALCN channel complex)
- VSTM2A (V-set and transmembrane domain containing 2A)
- YY2 (YY2 transcription factor)
- ZDHHC22 (zDHHC palmitoyltransferase 22)
- ZNF536 (zinc finger protein 536)
